Organism: Homo sapiens
Source: Harmonizome dataset CCLE Cell Line Gene Mutation Profiles
Set type: cell line
Association: gene-cell line associations by mutation of gene in cell line
Measurement: gene mutation by hybrid capture sequencing

Genes (76):
AAK1, ACACA, ADAM17, ADAM28, ADGRG4, AKAP12, AKAP9, ALPK1, ALPK2, APC, BMP4, BTG1, CACNB2, CARD10, CASP10, CEP43, CHD1, CLTCL1, DNAH8, DYRK1A, EIF2AK4, EP300, EPHA5, ERCC3, FLI1,
FZD1, GRIA3, GRIN2B, GSDME, HNF1A, IGF1R, ILK, INPP5D, JAG2, KLK7, LIMK2, LRP1, MAF, MAML3, MAP3K1, MAP3K14, MAP3K19, MBIP, MCM3AP, MLLT6, MUSK, NCAM1, NEK3, NFKBIA, NPR1,
NR1H2, OBSCN, P2RX7, PAX3, PDE4DIP, PGGT1B, PIK3C2G, PPP1R3A, PRKCA, PRKD3, PRKDC, PRKG1, RECQL4, ROBO1, ROCK1, RPS6KL1, SCYL1, STRADA, TACC3, TAF15, TLE1, TMEM123, TRIM33, TRPS1, TTN,
VEGFC

Gene list: NCIH226
